Organism: Bos taurus
Source: Gene Ontology annotations
Aspect: molecular function
Evidence codes: IBA biological aspect of ancestor; IDA direct assay; IEA electronic annotation; ISS sequence or structural similarity

Genes annotated directly (3):
- ACSF2 (acyl-CoA synthetase family member 2): enables, IEA; ISS; IBA
- ACSM1 (acyl-CoA synthetase medium chain family member 1): enables, IDA PMID:11382754; IEA; ISS
- ACSS3 (acyl-CoA synthetase short chain family member 3): enables, ISS

Genes annotated directly: enables, IEA (4):
- ACSM4 (acyl-CoA synthetase medium chain family member 4)
- ACSM3 (acyl-CoA synthetase medium chain family member 3)
- ACSM5 (acyl-CoA synthetase medium chain family member 5)
- ACSM2B (acyl-CoA synthetase medium-chain family member 2B)

GO term: medium-chain fatty acid-CoA ligase activity
Catalysis of the reaction: a medium-chain fatty acid + ATP + CoA = a medium-chain fatty acyl-CoA + AMP + diphosphate. A medium-chain fatty acid has an aliphatic tail containing 6 to 12 carbons.
Identifier: GO:0031956
Synonyms: medium-chain fatty-acid-CoA ligase activity; medium-chain-fatty-acid-CoA ligase activity
Parent terms: is a fatty acid-CoA ligase activity
Child terms with annotated genes: decanoate-CoA ligase activity (1)
